Cercopithecine betaherpesvirus 5 tegument protein UL37 (gene: UL47)
Homo sapiens, Enrichr library Virus-Host PPI P-HIPSTer 2020

Set type: human proteins that interact, or are predicted to interact, with a virus or viral protein
Resource: http://phipster.org/

Genes (229):
ABI1, ABL1, ACTN1, ALYREF, AP2A1, APP, AR, ARHGEF4, ASAP1, ATM, ATP5F1A, ATP6V1B1, ATP6V1B2, BAG1, BBS4, BIN1, BRCA1, CASK, CELF2, CELF5, CELF6, CFAP70, CPEB3, CPEB4, CPSF6,
CPSF7, CSNK2A2, CSTF2T, CTNNB1, CTR9, CUL3, DAZ1, DAZ2, DAZ3, DAZ4, DAZAP1, DAZL, DND1, DRD5, DST, DYNC1H1, EIF3G, ELAVL1, ELAVL2, ELAVL4, EP300, ESR1, ESR2, ESRP1, ESRRB,
EWSR1, EZR, FGB, FN1, FRMD6, FRMPD4, FTH1, FTH1P19, FTHL17, FTL, FTMT, GAR1, GRB2, GRSF1, H2AC20, H2AC4, H2AX, H2BC11, H2BC21, H3-4, H3C1, HGS, HNF4G, HNRNPA0, HNRNPA1,
HNRNPA2B1, HNRNPA3, HNRNPC, HNRNPCL1, HNRNPF, HNRNPH1, HNRNPH2, HNRNPL, HNRNPM, HNRNPR, HSPA5, HSPA8, HTATSF1, IFI35, IFIT3, IL10RA, IQCF3, LARP7, LONRF3, MACF1, MGST2, MGST3, MSN, NAA16, NCBP2,
NIFK, NMI, NONO, NPFFR2, NR0B2, NR4A1, NUCLEOLIN, OR1S2, OR51I2, OR52K1, OR5A1, OR6T1, OR7E24, PABPC1, PABPC1L2A, PABPC3, PABPC4, PABPC4L, PABPC5, PEX5L, PHACTR1, PIK3R1, PIK3R2, PKN3, POLDIP3,
PPARA, PPARD, PPARG, PPP1R2B, PTBP1, PTBP3, PUF60, RAD23B, RALYL, RAVER1, RAVER2, RB1, RBFOX1, RBFOX2, RBM12B, RBM14, RBM15, RBM18, RBM19, RBM20, RBM22, RBM27, RBM28, RBM38, RBM39,
RBM4, RBM42, RBM44, RBM48, RBM7, RBMS1, RBMS2, RBMS3, RBMXL3, RBMY1E, RBPMS2, RCAN3, RDM1, RGS9BP, RNPC3, RNPS1, RXRA, RXRB, SAFB, SAFB2, SART3, SCAF4, SETD1A, SF3B4, SF3B6,
SFN, SFPQ, SKIC3, SLIRP, SNX31, SNX32, SOX2, SPEN, SPTA1, SPTAN1, SPTBN1, SPTBN5, SRC, SREK1, SRRT, SRSF1, SRSF10, SRSF4, SRSF5, SRSF6, SRSF8, ST13, ST13P4, STAT1, STAT3,
STIP1, STX1B, SYNCRIP, TAF15, TDRD10, TERF2, TIA1, TIAL1, TMTC2, TNNI1, TNRC6B, TRA2A, TTC16, TTC31, TTC36, TTC7B, TTC9B, U2AF1L4, U2AF2, UBC, UBD, UNC45A, YWHAB, YWHAE, YWHAG,
YWHAH, YWHAQ, YWHAZ, ZCRB1
